Organism: Rattus norvegicus
Source: Gene Ontology annotations
Aspect: biological process
Evidence codes: IEA electronic annotation; ISO sequence orthology; NAS non-traceable author statement

Genes annotated directly (6):
- Arf1 (ARF GTPase 1): involved in, ISO
- Cln3 (CLN3 lysosomal/endosomal transmembrane protein, battenin): involved in, ISO
- Gltp: involved in, IEA
- Plekha8 (pleckstrin homology domain containing A8): involved in, IEA; ISO
- Pltp (phospholipid transfer protein): involved in, IEA; ISO
- Psap (prosaposin): involved in, NAS PMID:8573994

Shown not to apply (1):
- Cptp (ceramide-1-phosphate transfer protein): involved in, ISO

Further genes annotated to more specific terms (1):
- Rft1

GO term: glycolipid transport
The directed movement of glycolipids, compounds containing (usually) 1-4 linked monosaccharide residues joined by a glycosyl linkage to a lipid, into, out of or within a cell, or between cells, by means of some agent such as a transporter or pore.
Identifier: GO:0046836
Parent terms: is a lipid transport; is a carbohydrate derivative transport
Child terms with annotated genes: glycolipid translocation (1); ganglioside GM1 transport to membrane (1)
